ADPGK-AS1 (Homo sapiens): relations recorded in curated interaction databases

ADPGK-AS1 interacts with TRIM25 (BioGRID) [PMID 29117863].